Organism: Homo sapiens
Source: Harmonizome dataset GO Biological Process Annotations 2023
Set type: biological process
Association: gene-biological process associations from curated gene annotations
Measurement: association by literature curation

Genes (154):
ROCK2, CD22, SLITRK4, TLK1, PINK1, RAP1B, ABL2, RNF2, PTPN1, TLK2, INSM1, PRDM5, MTOR, EGLN2, NUBP1, LTBP4, RPTOR, SSRP1, CEACAM1, CDK11A, TRAF2, SPOCK1, SOCS2, RIT2, WNT3A,
AGT, AURKA, GFAP, IRGM, RAB5B, LATS1, JADE1, CAMSAP3, STK38L, TSC2, MBD3L2, LAMTOR2, PTPN11, RAB33B, MEAF6, ARFGAP3, NCLN, STON2, JADE3, JADE2, ANKRA2, PICALM, CIMAP3, CD36, PACSIN2,
SLITRK2, RAP1A, TNC, SETD1A, ZNF469, WNT5A, CD177, PRKCQ, AGTR1, FAM107A, EBAG9, MAD2L2, CDK11B, CCNL2, HSP90AA1, ATF5, SETD5, HJURP, BCAR1, ITCH, BBS10, BAG5, CAMK2D, ANGPTL7, RUFY1,
CAMSAP2, ING5, RASGRP2, CISH, SEMA4D, LAMTOR1, MUC12, RAB4A, KAT7, ING4, SGK2, MARK4, STON1, NRG1, LSM11, DAB2IP, HIP1, MCM2, ROS1, CDH13, AXIN2, TMEM97, MLLT3, METTL4, PAK6,
PAK4, SNX17, STK11, SGK3, ATAD3A, TFRC, CHPT1, RUFY2, CTTNBP2, HCFC1, PAPPA2, OPHN1, AP2S1, URI1, NRG3, SPHK1, RAB17, ARHGEF11, KLK8, MKI67, BLTP1, HIP1R, RAPGEF2, SNX12, IL17RB,
PTCH2, NEDD4, TNF, SGK1, KIF14, APOE, RAPGEF1, PARK7, OGFR, ABL1, MELTF, TJP1, PACSIN1, ROCK1, HNRNPU, PLCE1, HSPA8, IRAK3, WFDC1, SLC6A2, TAOK2, DCUN1D5, ALKBH4, RAB4B, SLC2A10,
ZFYVE16, SNCAIP, ERMN, PACSIN3

Gene list: regulation of cellular component organization
Any process that modulates the frequency, rate or extent of a process involved in the formation, arrangement of constituent parts, or disassembly of cell structures, including the plasma membrane and any external encapsulating structures such as the cell wall and cell envelope. (Gene Ontology, GO_0051128)
Link: http://amigo.geneontology.org/amigo/term/GO_0051128
